replication-born double-strand break repair via sister chromatid exchange
Mus musculus, Gene Ontology annotations

The repair of a replication-born double-strand DNA break in which the DNA molecule is repaired using the homologous sequence of the sister chromatid which serves as a template to repair the breaks.

Identifier: GO:1990414
Synonyms: replication-born DSB repair by SCE
Parent terms: is a double-strand break repair via homologous recombination
Aspect: biological process
Evidence codes: IBA biological aspect of ancestor; IMP mutant phenotype

Genes annotated directly (7):
- Fancb (Fanconi anemia, complementation group B): acts upstream of or within, IMP PMID:25520194 | involved in, IBA
- Rad21 (RAD21 cohesin complex component): involved in, IBA
- Blm (Bloom syndrome, RecQ like helicase): acts upstream of or within, IMP PMID:25597246
- Nipbl (NIPBL cohesin loading factor): involved in, IBA
- Recql5 (RecQ protein-like 5): acts upstream of or within, IMP PMID:25520194
- Rad51 (RAD51 recombinase): acts upstream of or within, IMP PMID:22778135
- Rad21l (RAD21-like (S. pombe)): involved in, IBA
